Organism: Homo sapiens
Source: Harmonizome dataset GO Biological Process Annotations 2025
Set type: biological process
Association: gene-biological process associations from curated gene annotations
Measurement: association by literature curation

Genes (28):
ATP6AP1 ATP6AP2 ATP6V0A1 ATP6V0B ATP6V0C ATP6V1A ATP6V1D ATP6V1F ATP6V1H CLN3 CLN5 CLN6 GRN LAMP1 LAMP2 LRRK2 OCA2 PPT1 RNASEK SLC45A2 TASL TCIRG1 TMEM165 TMEM175 TMEM9
VMA12 VMA22 VPS33A

Gene set: regulation of lysosomal lumen pH
Any process that modulates the pH of the lysosomal lumen, measured by the concentration of the hydrogen ion. (Gene Ontology, GO_0035751)
Link: http://amigo.geneontology.org/amigo/term/GO:0035751
